microRNA set: NR4A3
Species: Homo sapiens
Database: miEAA, NPInter mature

microRNAs (30):
hsa-miR-376a-3p, hsa-miR-431-3p, hsa-miR-2115-3p, hsa-miR-1284, hsa-miR-513c-5p, hsa-miR-33a-3p, hsa-miR-517-5p, hsa-miR-153-3p, hsa-miR-216a-3p, hsa-miR-517b-3p, hsa-miR-590-3p, hsa-miR-323a-3p, hsa-miR-338-3p, hsa-miR-3163, hsa-miR-3065-3p, hsa-miR-7-2-3p, hsa-miR-1197, hsa-miR-28-3p, hsa-miR-410-3p, hsa-miR-517c-3p, hsa-miR-3139, hsa-miR-138-2-3p, hsa-miR-369-3p, hsa-miR-665, hsa-miR-300,
hsa-miR-381-3p, hsa-miR-708-3p, hsa-miR-448, hsa-miR-7-1-3p, hsa-miR-376b-3p
